# progesterone receptor signaling pathway

Organism: Homo sapiens
Source: Gene Ontology annotations
Aspect: biological process
Evidence codes: IBA biological aspect of ancestor; IC inferred by curator; IDA direct assay; IMP mutant phenotype; ISS sequence or structural similarity

A nuclear receptor-mediated signaling pathway initiated by a progesterone binding to an intracellular receptor of the nuclear receptor protein family, and ending with regulation of a downstream cellular process, e.g. transcription.

Genes annotated directly (11):
- HDAC2 (histone deacetylase 2): acts upstream of positive effect, IMP PMID:18316616
- NCOA1 (nuclear receptor coactivator 1): involved in, IDA PMID:10757795
- NEDD4 (NEDD4 E3 ubiquitin protein ligase): involved in, IDA PMID:8649367
- PGR (progesterone receptor): involved in, IMP PMID:10757795; IC PMID:22031296; IDA PMID:9620806
- PHB1 (prohibitin 1): involved in, IDA PMID:16964284
- SRC (SRC proto-oncogene, non-receptor tyrosine kinase): involved in, ISS; IBA
- TRERF1 (transcriptional regulating factor 1): involved in, IDA PMID:17015480
- UBE3A (ubiquitin protein ligase E3A): involved in, IDA PMID:16772533
- UBR5 (ubiquitin protein ligase E3 component n-recognin 5): involved in, IDA PMID:12011095
- WBP2 (WW domain binding protein 2): involved in, IDA PMID:16772533
- ZDHHC7 (zDHHC palmitoyltransferase 7): involved in, IMP PMID:22031296

Identifier: GO:0050847
Synonyms: intracellular progesterone receptor signaling pathway; nuclear receptor-mediated progesterone signaling pathway; progesterone receptor signalling pathway
Parent terms: is a nuclear receptor-mediated steroid hormone signaling pathway
